# Cancer stem-like cell, Undefined, Glioblastoma

Organism: Homo sapiens
Source: CellMarker 2.0
Tissue: Undefined
Condition: Glioblastoma

Marker genes (1):
- PROM1 (prominin 1): reported as CD133; experiment (PMID 22996727)

Papers: Growth factors from tumor microenvironment possibly promote the proliferation of glioblastoma-derived stem-like cells in vitro. Pathology oncology research : POR 2012 (PMID 22996727)
